Sin3-type complex
Xenopus tropicalis, Gene Ontology annotations

Any of a number of evolutionarily conserved histone deacetylase complexes (HDACs) containing a core consisting of a paired amphipathic helix motif protein (e.g. Sin3p in S. cerevisiae, Pst1 in S. pombe or Sin3A in mammals) at least one class I histone deacetylase (e.g. Rpd3p in S. cerevisiae, Clr6 in S. pombe, or HDAC1 and HDAC2 in mammals), and at least one WD40 repeat protein (e.g. Ume1p in S. cerevisiae, Prw1 in S. pombe, or RbAp46 and RbAp48 in mammals). These complexes also contain a variable number of other proteins that direct histone binding, DNA binding, or add other functionality to the complex.

Identifier: GO:0070822
Parent terms: is a histone deacetylase complex; part of nuclear chromosome; part of chromatin
Aspect: cellular component
Evidence codes: IBA biological aspect of ancestor

Genes annotated directly: part of, IBA (8):
brms1, brms1l, phf12, sap130, sin3a, sin3b, sinhcaf, suds3
